Gene list: PMC6275407 F2
Species: Homo sapiens
Database: Enrichr library PFOCR Pathways 2023
Study: PMC6275407
Set type: genes read from a pathway figure of a published paper
Resource: https://pfocr.wikipathways.org/

Genes (12):
- BCL6 (BCL6 transcription repressor)
- CD80 (CD80 molecule)
- IL6R (interleukin 6 receptor)
- IL21 (interleukin 21)
- FOXP3 (forkhead box P3)
- CD40 (CD40 molecule)
- CD28 (CD28 molecule)
- CXCR5 (C-X-C motif chemokine receptor 5)
- STAT4 (signal transducer and activator of transcription 4)
- ICOS (inducible T cell costimulator)
- CD86 (CD86 molecule)
- IL21R (interleukin 21 receptor)
